Disease: proximal myopathy with extrapyramidal signs
Species: Homo sapiens
Database: GenCC gene-disease validity submissions
Identifier: MONDO:0014300

Genes (1):
- MICU1 (mitochondrial calcium uptake 1): definitive (autosomal recessive, Ambry Genetics); strong (autosomal recessive, Labcorp Genetics (formerly Invitae)) PMID:24336167 PMID:27159402; strong (autosomal recessive, Laboratory for Molecular Medicine); supportive (autosomal recessive, Orphanet) PMID:24336167; 2 more
